Organism: Homo sapiens
Source: Enrichr library Rummagene signatures
Set type: gene sets mined from supplementary tables of open-access papers
Resource: https://rummagene.com/

Labelled up (174):
A1BG ABCA2 ABHD14A ADM ADORA2B ADRA2C AKAP14 ALDH3B2 ANKH APLP1 ASB16 ATP1A3 ATP8A1 CACNA1A CACNA1B CACNB2 CALY CAND2 CAPZA1 CARMIL1 CARMIL2 CASP2 CCL20 CELF4 CELSR3
CENPW CFAP65 CFHR3 CFHR4 CHGB CLIP3 CREB3 CTXN2 DDOST DEFB1 DKC1 DLG4 DLL4 DNAJA4 DSCAM DYNC1I1 EDN2 EEF1A2 EIF2B2 EPOR FAM117A FAM184A FAM184B FBLL1 FBLN7
FBXO41 FGD2 FRMD3 FRMD5 GALNT5 GAS1 GAS2L3 GPN1 GPR19 GRM4 GRWD1 H3-3A H3-5 HAGHL HIVEP3 HLA-DQB1 HLA-DQB2 HSF4 IFI27 IFI27L1 IFI27L2 KCNJ11 KCNN3 KIF1A KIF5A
KLHDC7B KLHL24 LARP1 LHFPL4 LHFPL5 LMTK1 LRRC10B LYG2 MAGEL2 MAN1C1 MAP6 MAPK8IP2 MCM5 MEIS3 MEIS3P1 MEIS3P2 MIS18A MLXIPL MTSS2 NIPAL1 NOVA1 NPAS3 NPDC1 NR6A1 NRG3
OSBPL1A OSGIN1 OTOGL OXNAD1 PADI3 PALB2 PCDHB7 PDCL3 PDXK PDZD4 PDZRN3 PF4 PF4V1 PHF1 PKD1 PNMA8A PNPLA7 PODXL2 PPFIA3 PPP1R3E PRKD1 PSD RAB26 RAB38 RAP1GAP2
RASSF9 RGS11 RGS9 RHBDL2 RIC3 RIMBP2 RTL5 RUFY3 SAA1 SAA2 SCHIP1 SDHB SGSM1 SH2D3C SLC12A5 SLC25A5 SLC7A4 SLC8A2 SNCG SOBP SOX4 SSBP4 STMN3 SV2A SYT16
TMEM145 TMEM175 TMEM198 TMEM63C TMOD1 TMPRSS4 TNF TNK2 TSPAN2 TTC32 TTPA TXK UMPS USP2 VEGFB VTA1 VWC2L XYLT2 ZCCHC12 ZCCHC18 ZFYVE21 ZKSCAN3 ZKSCAN4 ZNF394

Gene list: PMC6547541-13059 2019 1713 MOESM2 ESM.xlsx-Clo UP-Unnamed 9
Study: PMC6547541
